Transcription factor: FOXL2 (forkhead box L2)
Species: Homo sapiens
Database: ChEA3 tissue library, ovary
Content: genes co-expressed with the factor in samples of this tissue

Co-expressed genes (300):
ITPKA, RP11-104G3.2, DOT1L, DUSP5P1, GAS2L1, PRX, RP11-364B14.3, ST3GAL4, CKB, ATP1A1, NT5C, CITED1, PDF, DNAJC11, MBOAT7, AURKAIP1, GJA1, TMEM115, ELK1, RP11-155G14.5, CDK11B, UBE2FP1, FKBP5, NT5C1A, GREB1L,
PYY2, TMEM97, KCTD8, SNAPC2, PCOLCE2, NOC2L, EPOP, DHCR24, PRKAR2B, FDXR, ATAD3A, CCAR2, VCF1, CITED2, RTL9, POLDIP2, CMAS, PLPP7, OCRL, TMEM89, GSTA4, SF3A2, ANXA6, TCAF1, PRR14,
SMARCA1, C17orf100, SGTA, USP13, RER1, PRSS57, ZNHIT2, MGARP, MRTFA, CHST3, TWNK, HPCAL4, WASF1, CTB-50E14.5, RP11-216L13.17, TAB3, DCAF12L2, INHA, SLC39A3, OXCT2, CTD-2021A8.2, SLC47A1, MEIS3P2, ECE1, RP11-573D15.1,
SCML2P2, KLHL4, RPS2P5, PHF10, SLC6A6, GFER, APPL2, ACADVL, IFRD2, ALDH3A2, SRM, FAM229A, TUSC2, TFPT, PLP1, FAAHP1, RP11-2C24.5, NPR3, ELOVL5, SERTAD1, CTD-2021A8.3, MBOAT4, RP11-1113L8.2, ZFAND5, CCDC69,
ERCC2, CTC-360G5.8, FERMT2, PORCN, WDR18, HSD17B1, SCARB1, NR5A2, HS2ST1, RP11-274B21.3, NCS1, SRP68, RP5-1055C14.6, TMEM229A, CYP19A1, ARHGDIA, AKT1S1, MORF4L2, CSGALNACT1, DOHH, MARVELD1, CHST7, SLC46A3, CDRT15, RAB34,
RPS16, DPYSL3, SUPT6H, TEX15, ACSL4, CYP51A1P2, NCLN, TMEM200A, TNFSF11, SPHKAP, HSD11B1, HSD3B2, FJX1, NAT9, RAB11FIP3, FBL, CUL4B, PTGES, NUDT16, PEG3, PTBP1, PTGS2, GAMT, SRPX, HMG20B,
RP11-589M4.4, KCTD21, AVPI1, LPL, MXRA7, RDX, UGP2, GREB1, AC068134.10, FHOD3, MYDGF, OVCA2, TLX3, HES4, DLL3, GAPDHP74, FNDC4, SMIM45, EIF5A, TSEN34, LCN9, HCG9P5, CD99, METAP1D, FADS1,
ENTR1, RP11-81M19.3, CBFB, PHF13, CALML6, CPTP, MRPS34, YWHABP2, PLD3, PREP, PWWP3B, CCDC184, DHH, TECRL, RP11-61N20.3, CPM, POLR2E, PGP, GATA4, GLDN, RPL17P46, SRRT, SV2A, TFE3, C16orf86,
HNRNPM, NAP1L3, TIMP1, STUB1, IL6ST, NPY2R, DAZAP1, NIPA2, RP11-80H5.5, CBARP, MAP3K5, ASPHD1, RP11-483E23.4, TCEAL3, ID3, NDFIP1, HGF, CSNK1G2, ZNRF2P1, PNKP, SIRT6, ZFP57, MEIOB, MLF2, SRF,
PRKX, SYPL2, C3orf36, AF131216.1, COPS3, EID2, SCD, SLC16A3, SREBF1, NPTX2, RPS17P1, KRT8P42, GOLGA8VP, BAG6, NOBOX, YBX3, ITPR1, MRPL12, STAR, RGS9BP, FXR2, SNRNP70, PAX9, SCDP1, TRABD2A,
RSAD1, RNF126, SUN2, SLCO2A1, SLC45A1, NDUFB10, OXSR1, SFRP5, ADAT3, SMARCD1, BMP3, WDR44, TENM3, DLX2, THBS4, TMUB1, MCL1, RBM42, SELENOV, GBA2, PXYLP1, ADM5, MAD2L2, RRS1, ZNF787,
NME4, CTC-435M10.3, ARMCX3, NICOL1, PLPPR3, LRAT, OTULINL, KPTN, HMGCR, GASK1B, WIPF3, PSMC4, ELAC2, ATP5F1D, KIF13B, C11orf91, SIGMAR1, PRKCA, PINX1, NOC4L, MTX1, DLX1, SCAND1, RPS19BP1, RP11-174O3.1
